GO term: inorganic triphosphate phosphatase activity
Species: Canis lupus familiaris
Database: Gene Ontology annotations
Description: Catalysis of the reaction: H2O + inorganic triphosphate = diphosphate + phosphate.
Identifier: GO:0050355
Synonyms: tripolyphosphatase activity
Parent terms: is a pyrophosphatase activity
Aspect: molecular function
Evidence codes: IEA electronic annotation

Genes annotated directly (1):
- PRUNE1 (prune exopolyphosphatase 1): enables, IEA
